synaptic ribbon
Mus musculus, Gene Ontology annotations

A non-membrane bound, electron dense structure associated that extends perpendicular to the presynaptic membrane in ribbon synapses. The ribbon's surface is studded with small particles to which synaptic vesicles tether via fine filaments. The tethered vesicles function as a pool, several fold greater than the docked pool available for fast release, which supports sustained release of vesicles. Synaptic ribbons may be plate like or spherical.

Identifier: GO:0098681
Parent terms: is a intracellular membraneless organelle
Aspect: cellular component
Evidence codes: IDA direct assay

Genes annotated directly (3):
- Cacna1d (calcium channel, voltage-dependent, L type, alpha 1D subunit): is active in, IDA PMID:31848688
- Rbp2 (retinol binding protein 2, cellular): is active in, IDA PMID:31848688
- Rimbp2 (RIMS binding protein 2): is active in, IDA PMID:31848688
